Organism: Rattus norvegicus
Source: Rat Genome Database disease ontology annotations
Evidence codes: ISO sequence orthology; ISS sequence or structural similarity

Genes annotated directly (1):
- Gnat2 (G protein subunit alpha transducin 2): ISO from CTD; ISO from OMIM; ISO from ClinVar PMID:12077706; 1 more

Disease: achromatopsia 4
An achromatopsia that has material basis in homozygous or compound heterozygous mutation in the GNAT2 gene on chromosome 1p13.
Identifier: DOID:0110010
Synonyms: ACHM4; GNAT2-RELATED CONDITION; GNAT2-RELATED DISORDERS
Parent terms: is a achromatopsia; is a Hereditary Eye Diseases
